# Driver genes in BRCA

Organism: Homo sapiens
Source: IntOGen compendium of mutational cancer drivers

Drivers (118):
- ABL2 (ABL proto-oncogene 2, non-receptor tyrosine kinase): activating, (1% of 1009 samples, TCGA_WXS_BRCA)
- ACVR1B (activin A receptor type 1B): loss of function, (1% of 1009 samples, TCGA_WXS_BRCA)
- AFDN (afadin, adherens junction formation factor): loss of function, (1% of 483 samples, ICGC_WGS_BRCA_BRCA_EU_2019); (1% of 1009 samples, TCGA_WXS_BRCA)
- AKAP9 (A-kinase anchoring protein 9): activating, (2% of 826 samples, HARTWIG_WGS_BRCA_2023)
- AKT1 (AKT serine/threonine kinase 1): activating, (3% of 127 samples, CPTAC_WXS_BRCA_2020); (5% of 95 samples, ICGC_WXS_BRCA_BRCA_UK_2019); 5 more
- ALK (ALK receptor tyrosine kinase): loss of function, (1% of 195 samples, PCAWG_WGS_BREAST_ADENOCA)
- AR (androgen receptor): loss of function, (3% of 826 samples, HARTWIG_WGS_BRCA_2023)
- ARHGAP35 (Rho GTPase activating protein 35): activating, (2% of 127 samples, CPTAC_WXS_BRCA_2020) | loss of function, (1% of 237 samples, OTHER_WGS_BRCA_SCANB_TNBC_2019)
- ARHGEF12 (Rho guanine nucleotide exchange factor 12): loss of function, (2% of 195 samples, PCAWG_WGS_BREAST_ADENOCA)
- ARID1A (AT-rich interaction domain 1A): loss of function, (9% of 33 samples, CBIOP_WXS_BRCA_MBCP_MET_TREAT_2020); (9% of 45 samples, CBIOP_WXS_BRCA_MBCP_MET_NOTREAT_2020); 6 more
- ARID1B (AT-rich interaction domain 1B): loss of function, (2% of 95 samples, ICGC_WXS_BRCA_BRCA_UK_2019)
- ASXL1 (ASXL transcriptional regulator 1): loss of function, (3% of 95 samples, ICGC_WXS_BRCA_BRCA_UK_2019)
- ATM (ATM serine/threonine kinase): activating, (1% of 483 samples, ICGC_WGS_BRCA_BRCA_EU_2019); (3% of 826 samples, HARTWIG_WGS_BRCA_2023)
- ATP1A1 (ATPase Na+/K+ transporting subunit alpha 1): activating, (1% of 826 samples, HARTWIG_WGS_BRCA_2023)
- ATP2B3 (ATPase plasma membrane Ca2+ transporting 3): activating, (2% of 237 samples, OTHER_WGS_BRCA_SCANB_TNBC_2019) | loss of function, (2% of 826 samples, HARTWIG_WGS_BRCA_2023)
- BAP1 (BRCA1 associated deubiquitinase 1): loss of function, (2% of 95 samples, ICGC_WXS_BRCA_BRCA_UK_2019)
- BIRC6 (baculoviral IAP repeat containing 6): activating, (6% of 95 samples, ICGC_WXS_BRCA_BRCA_UK_2019) | loss of function, (1% of 483 samples, ICGC_WGS_BRCA_BRCA_EU_2019)
- BRAF (B-Raf proto-oncogene, serine/threonine kinase): activating, (1% of 826 samples, HARTWIG_WGS_BRCA_2023)
- BRCA1 (BRCA1 DNA repair associated): loss of function, (1% of 483 samples, ICGC_WGS_BRCA_BRCA_EU_2019); (3% of 237 samples, OTHER_WGS_BRCA_SCANB_TNBC_2019); 2 more
- BRCA2 (BRCA2 DNA repair associated): loss of function, (1% of 483 samples, ICGC_WGS_BRCA_BRCA_EU_2019); (2% of 1009 samples, TCGA_WXS_BRCA)
- CACNA1D (calcium voltage-gated channel subunit alpha1 D): loss of function, (2% of 483 samples, ICGC_WGS_BRCA_BRCA_EU_2019)
- CASP8 (caspase 8): loss of function, (3% of 95 samples, ICGC_WXS_BRCA_BRCA_UK_2019); (1% of 1009 samples, TCGA_WXS_BRCA)
- CBFB (core-binding factor subunit beta): activating, (4% of 45 samples, CBIOP_WXS_BRCA_MBCP_MET_NOTREAT_2020); (5% of 195 samples, PCAWG_WGS_BREAST_ADENOCA) | loss of function, (1% of 483 samples, ICGC_WGS_BRCA_BRCA_EU_2019); (2% of 826 samples, HARTWIG_WGS_BRCA_2023); 1 more
- CD209 (CD209 molecule): loss of function, (2% of 127 samples, CPTAC_WXS_BRCA_2020)
- CDH1 (cadherin 1): loss of function, (11% of 37 samples, CBIOP_WXS_BRCA_MBCP_PRY_NOTREAT_2020); (5% of 127 samples, CPTAC_WXS_BRCA_2020); 7 more | ambiguous mode, (2% of 195 samples, PCAWG_WGS_BREAST_ADENOCA)
- CDKN1B (cyclin dependent kinase inhibitor 1B): loss of function, (2% of 127 samples, CPTAC_WXS_BRCA_2020); (1% of 483 samples, ICGC_WGS_BRCA_BRCA_EU_2019); 2 more
- CDKN2A (cyclin dependent kinase inhibitor 2A): loss of function, (1% of 483 samples, ICGC_WGS_BRCA_BRCA_EU_2019); (1% of 826 samples, HARTWIG_WGS_BRCA_2023) | activating, (2% of 195 samples, PCAWG_WGS_BREAST_ADENOCA)
- CHEK2 (checkpoint kinase 2): activating, (0% of 826 samples, HARTWIG_WGS_BRCA_2023)
- CLTC (clathrin heavy chain): loss of function, (4% of 49 samples, ICGC_WXS_BRCA_BRCA_KR_2019)
- CREBBP (CREB binding lysine acetyltransferase): activating, (9% of 33 samples, CBIOP_WXS_BRCA_MBCP_MET_TREAT_2020) | loss of function, (4% of 237 samples, OTHER_WGS_BRCA_SCANB_TNBC_2019)
- CSF1R (colony stimulating factor 1 receptor): loss of function, (1% of 483 samples, ICGC_WGS_BRCA_BRCA_EU_2019)
- CSMD3 (CUB and Sushi multiple domains 3): activating, (9% of 33 samples, CBIOP_WXS_BRCA_MBCP_MET_TREAT_2020); (4% of 49 samples, ICGC_WXS_BRCA_BRCA_KR_2019); 1 more
- CSPG4 (chondroitin sulfate proteoglycan 4): activating, (8% of 49 samples, ICGC_WXS_BRCA_BRCA_KR_2019)
- CTCF (CCCTC-binding factor): loss of function, (1% of 826 samples, HARTWIG_WGS_BRCA_2023); (3% of 195 samples, PCAWG_WGS_BREAST_ADENOCA); 1 more
- CUX1 (cut like homeobox 1): loss of function, (1% of 483 samples, ICGC_WGS_BRCA_BRCA_EU_2019)
- CYLD (CYLD lysine 63 deubiquitinase): ambiguous mode, (2% of 826 samples, HARTWIG_WGS_BRCA_2023)
- DDX3X (DEAD-box helicase 3 X-linked): loss of function, (0% of 483 samples, ICGC_WGS_BRCA_BRCA_EU_2019); (1% of 195 samples, PCAWG_WGS_BREAST_ADENOCA)
- DNMT3A (DNA methyltransferase 3 alpha): loss of function, (2% of 826 samples, HARTWIG_WGS_BRCA_2023)
- EGFR (epidermal growth factor receptor): activating, (7% of 45 samples, CBIOP_WXS_BRCA_MBCP_MET_NOTREAT_2020)
- EIF4A2 (eukaryotic translation initiation factor 4A2): loss of function, (1% of 1009 samples, TCGA_WXS_BRCA)
- ELN (elastin): loss of function, (1% of 826 samples, HARTWIG_WGS_BRCA_2023)
- EP300 (EP300 lysine acetyltransferase): loss of function, (1% of 1009 samples, TCGA_WXS_BRCA)
- EPHA3 (EPH receptor A3): activating, (1% of 826 samples, HARTWIG_WGS_BRCA_2023)
- ERBB2 (erb-b2 receptor tyrosine kinase 2): activating, (2% of 483 samples, ICGC_WGS_BRCA_BRCA_EU_2019); (1% of 237 samples, OTHER_WGS_BRCA_SCANB_TNBC_2019); 2 more
- ERBB3 (erb-b2 receptor tyrosine kinase 3): activating, (1% of 483 samples, ICGC_WGS_BRCA_BRCA_EU_2019); (2% of 826 samples, HARTWIG_WGS_BRCA_2023); 1 more
- ERBB4 (erb-b2 receptor tyrosine kinase 4): loss of function, (4% of 95 samples, ICGC_WXS_BRCA_BRCA_UK_2019)
- ESR1 (estrogen receptor 1): activating, (15% of 33 samples, CBIOP_WXS_BRCA_MBCP_MET_TREAT_2020); (16% of 826 samples, HARTWIG_WGS_BRCA_2023)
- ETV1 (ETS variant transcription factor 1): activating, (1% of 826 samples, HARTWIG_WGS_BRCA_2023)
- FAT1 (FAT atypical cadherin 1): activating, (12% of 33 samples, CBIOP_WXS_BRCA_MBCP_MET_TREAT_2020)
- FAT3 (FAT atypical cadherin 3): loss of function, (2% of 127 samples, CPTAC_WXS_BRCA_2020) | activating, (3% of 72 samples, ICGC_WGS_BRCA_BRCA_FR_2019); (5% of 483 samples, ICGC_WGS_BRCA_BRCA_EU_2019); 1 more
- FAT4 (FAT atypical cadherin 4): activating, (4% of 127 samples, CPTAC_WXS_BRCA_2020); (4% of 72 samples, ICGC_WGS_BRCA_BRCA_FR_2019)
- FBXW7 (F-box and WD repeat domain containing 7): loss of function, (2% of 127 samples, CPTAC_WXS_BRCA_2020); (2% of 237 samples, OTHER_WGS_BRCA_SCANB_TNBC_2019) | activating, (2% of 195 samples, PCAWG_WGS_BREAST_ADENOCA); (1% of 1009 samples, TCGA_WXS_BRCA)
- FGFR2 (fibroblast growth factor receptor 2): activating, (1% of 826 samples, HARTWIG_WGS_BRCA_2023); (1% of 1009 samples, TCGA_WXS_BRCA)
- FOXA1 (forkhead box A1): loss of function, (2% of 483 samples, ICGC_WGS_BRCA_BRCA_EU_2019); (2% of 195 samples, PCAWG_WGS_BREAST_ADENOCA) | activating, (5% of 826 samples, HARTWIG_WGS_BRCA_2023); (3% of 1009 samples, TCGA_WXS_BRCA)
- FOXP1 (forkhead box P1): loss of function, (2% of 826 samples, HARTWIG_WGS_BRCA_2023)
- FUBP1 (far upstream element binding protein 1): activating, (0% of 826 samples, HARTWIG_WGS_BRCA_2023)
- GATA3 (GATA binding protein 3): activating, (5% of 127 samples, CPTAC_WXS_BRCA_2020); (5% of 195 samples, PCAWG_WGS_BREAST_ADENOCA) | ambiguous mode, (12% of 95 samples, ICGC_WXS_BRCA_BRCA_UK_2019) | loss of function, (3% of 483 samples, ICGC_WGS_BRCA_BRCA_EU_2019); (11% of 826 samples, HARTWIG_WGS_BRCA_2023); 1 more
- GNAS (GNAS complex locus): loss of function, (1% of 483 samples, ICGC_WGS_BRCA_BRCA_EU_2019) | activating, (1% of 195 samples, PCAWG_WGS_BREAST_ADENOCA)
- H3C2 (H3 clustered histone 2): loss of function, (1% of 1009 samples, TCGA_WXS_BRCA)
- HOXC13 (homeobox C13): loss of function, (1% of 826 samples, HARTWIG_WGS_BRCA_2023)
- HRAS (HRas proto-oncogene, GTPase): activating, (0% of 1009 samples, TCGA_WXS_BRCA)
- HSP90AA1 (heat shock protein 90 alpha family class A member 1): loss of function, (1% of 195 samples, PCAWG_WGS_BREAST_ADENOCA)
- JAK1 (Janus kinase 1): loss of function, (1% of 826 samples, HARTWIG_WGS_BRCA_2023)
- JAK2 (Janus kinase 2): loss of function, (3% of 72 samples, ICGC_WGS_BRCA_BRCA_FR_2019); (1% of 1009 samples, TCGA_WXS_BRCA)
- KAT6B (lysine acetyltransferase 6B): loss of function, (4% of 45 samples, CBIOP_WXS_BRCA_MBCP_MET_NOTREAT_2020)
- KDM6A (lysine demethylase 6A): loss of function, (1% of 826 samples, HARTWIG_WGS_BRCA_2023) | activating, (1% of 1009 samples, TCGA_WXS_BRCA)
- KDR (kinase insert domain receptor): activating, (3% of 127 samples, CPTAC_WXS_BRCA_2020)
- KLF4 (KLF transcription factor 4): activating, (6% of 33 samples, CBIOP_WXS_BRCA_MBCP_MET_TREAT_2020); (0% of 1009 samples, TCGA_WXS_BRCA) | loss of function, (4% of 45 samples, CBIOP_WXS_BRCA_MBCP_MET_NOTREAT_2020)
- KMT2C (lysine methyltransferase 2C): loss of function, (5% of 37 samples, CBIOP_WXS_BRCA_MBCP_PRY_NOTREAT_2020); (4% of 127 samples, CPTAC_WXS_BRCA_2020); 9 more
- KMT2D (lysine methyltransferase 2D): activating, (4% of 72 samples, ICGC_WGS_BRCA_BRCA_FR_2019) | loss of function, (3% of 195 samples, PCAWG_WGS_BREAST_ADENOCA)
- KMT5A (lysine methyltransferase 5A): activating, (12% of 49 samples, ICGC_WXS_BRCA_BRCA_KR_2019)
- KRAS (KRas proto-oncogene, GTPase): activating, (1% of 826 samples, HARTWIG_WGS_BRCA_2023); (1% of 1009 samples, TCGA_WXS_BRCA)
- LATS1 (large tumor suppressor kinase 1): loss of function, (1% of 237 samples, OTHER_WGS_BRCA_SCANB_TNBC_2019)
- LRP1B (LDL receptor related protein 1B): activating, (9% of 33 samples, CBIOP_WXS_BRCA_MBCP_MET_TREAT_2020); (4% of 72 samples, ICGC_WGS_BRCA_BRCA_FR_2019); 1 more | loss of function, (2% of 195 samples, PCAWG_WGS_BREAST_ADENOCA)
- MAP2K4 (mitogen-activated protein kinase kinase 4): loss of function, (4% of 127 samples, CPTAC_WXS_BRCA_2020); (4% of 95 samples, ICGC_WXS_BRCA_BRCA_UK_2019); 3 more | activating, (3% of 195 samples, PCAWG_WGS_BREAST_ADENOCA)
- MAP3K1 (mitogen-activated protein kinase kinase kinase 1): loss of function, (6% of 127 samples, CPTAC_WXS_BRCA_2020); (9% of 33 samples, CBIOP_WXS_BRCA_MBCP_MET_TREAT_2020); 5 more | activating, (4% of 95 samples, ICGC_WXS_BRCA_BRCA_UK_2019)
- MAX (MYC associated transcriptional regulator X): loss of function, (0% of 826 samples, HARTWIG_WGS_BRCA_2023)
- MECOM (MDS1 and EVI1 complex locus): loss of function, (1% of 483 samples, ICGC_WGS_BRCA_BRCA_EU_2019)
- MED23 (mediator complex subunit 23): loss of function, (1% of 1009 samples, TCGA_WXS_BRCA)
- MEN1 (menin 1): loss of function, (2% of 127 samples, CPTAC_WXS_BRCA_2020); (4% of 72 samples, ICGC_WGS_BRCA_BRCA_FR_2019)
- MTOR (mechanistic target of rapamycin kinase): activating, (8% of 37 samples, CBIOP_WXS_BRCA_MBCP_PRY_NOTREAT_2020)
- MYH11 (myosin heavy chain 11): activating, (2% of 826 samples, HARTWIG_WGS_BRCA_2023)
- MYH9 (myosin heavy chain 9): activating, (2% of 826 samples, HARTWIG_WGS_BRCA_2023)
- MYO5A (myosin VA): loss of function, (7% of 45 samples, CBIOP_WXS_BRCA_MBCP_MET_NOTREAT_2020)
- NBEA (neurobeachin): activating, (9% of 33 samples, CBIOP_WXS_BRCA_MBCP_MET_TREAT_2020) | loss of function, (2% of 195 samples, PCAWG_WGS_BREAST_ADENOCA)
- NCOR1 (nuclear receptor corepressor 1): loss of function, (5% of 37 samples, CBIOP_WXS_BRCA_MBCP_PRY_NOTREAT_2020); (5% of 95 samples, ICGC_WXS_BRCA_BRCA_UK_2019); 4 more
- NCOR2 (nuclear receptor corepressor 2): loss of function, (1% of 1009 samples, TCGA_WXS_BRCA)
- NF1 (neurofibromin 1): loss of function, (4% of 45 samples, CBIOP_WXS_BRCA_MBCP_MET_NOTREAT_2020); (1% of 483 samples, ICGC_WGS_BRCA_BRCA_EU_2019); 2 more | ambiguous mode, (3% of 237 samples, OTHER_WGS_BRCA_SCANB_TNBC_2019)
- NOTCH1 (notch receptor 1): loss of function, (1% of 237 samples, OTHER_WGS_BRCA_SCANB_TNBC_2019)
- NOTCH2 (notch receptor 2): loss of function, (4% of 195 samples, PCAWG_WGS_BREAST_ADENOCA)
- NTRK1 (neurotrophic receptor tyrosine kinase 1): activating, (2% of 483 samples, ICGC_WGS_BRCA_BRCA_EU_2019)
- NUMA1 (nuclear mitotic apparatus protein 1): loss of function, (5% of 37 samples, CBIOP_WXS_BRCA_MBCP_PRY_NOTREAT_2020)
- PIK3CA (phosphatidylinositol-4,5-bisphosphate 3-kinase catalytic subunit alpha): activating, (35% of 37 samples, CBIOP_WXS_BRCA_MBCP_PRY_NOTREAT_2020); (28% of 127 samples, CPTAC_WXS_BRCA_2020); 10 more
- PIK3R1 (phosphoinositide-3-kinase regulatory subunit 1): ambiguous mode, (0% of 483 samples, ICGC_WGS_BRCA_BRCA_EU_2019) | activating, (3% of 237 samples, OTHER_WGS_BRCA_SCANB_TNBC_2019); (2% of 195 samples, PCAWG_WGS_BREAST_ADENOCA); 1 more | loss of function, (1% of 826 samples, HARTWIG_WGS_BRCA_2023)
- PLAG1 (PLAG1 zinc finger): activating, (4% of 49 samples, ICGC_WXS_BRCA_BRCA_KR_2019)
- POLD1 (DNA polymerase delta 1, catalytic subunit): loss of function, (7% of 45 samples, CBIOP_WXS_BRCA_MBCP_MET_NOTREAT_2020)
- PPM1D (protein phosphatase, Mg2+/Mn2+ dependent 1D): loss of function, (1% of 826 samples, HARTWIG_WGS_BRCA_2023)
- PREX2 (phosphatidylinositol-3,4,5-trisphosphate dependent Rac exchange factor 2): activating, (3% of 483 samples, ICGC_WGS_BRCA_BRCA_EU_2019)
- PTEN (phosphatase and tensin homolog): activating, (5% of 37 samples, CBIOP_WXS_BRCA_MBCP_PRY_NOTREAT_2020); (9% of 33 samples, CBIOP_WXS_BRCA_MBCP_MET_TREAT_2020) | loss of function, (4% of 127 samples, CPTAC_WXS_BRCA_2020); (9% of 45 samples, CBIOP_WXS_BRCA_MBCP_MET_NOTREAT_2020); 6 more
- PTPRD (protein tyrosine phosphatase receptor type D): loss of function, (1% of 483 samples, ICGC_WGS_BRCA_BRCA_EU_2019); (3% of 195 samples, PCAWG_WGS_BREAST_ADENOCA)
- RB1 (RB transcriptional corepressor 1): loss of function, (2% of 483 samples, ICGC_WGS_BRCA_BRCA_EU_2019); (3% of 237 samples, OTHER_WGS_BRCA_SCANB_TNBC_2019); 3 more
- RGS7 (regulator of G protein signaling 7): loss of function, (1% of 1009 samples, TCGA_WXS_BRCA)
- RHPN2 (rhophilin Rho GTPase binding protein 2): activating, (10% of 49 samples, ICGC_WXS_BRCA_BRCA_KR_2019)
- RUNX1 (RUNX family transcription factor 1): loss of function, (2% of 826 samples, HARTWIG_WGS_BRCA_2023); (4% of 1009 samples, TCGA_WXS_BRCA)
- SETDB1 (SET domain bifurcated histone lysine methyltransferase 1): activating, (2% of 195 samples, PCAWG_WGS_BREAST_ADENOCA)
- SF3B1 (splicing factor 3b subunit 1): activating, (4% of 95 samples, ICGC_WXS_BRCA_BRCA_UK_2019); (2% of 483 samples, ICGC_WGS_BRCA_BRCA_EU_2019); 2 more | loss of function, (3% of 195 samples, PCAWG_WGS_BREAST_ADENOCA)
- SMAD4 (SMAD family member 4): loss of function, (1% of 826 samples, HARTWIG_WGS_BRCA_2023); (0% of 1009 samples, TCGA_WXS_BRCA)
- SMARCD1 (SWI/SNF related BAF chromatin remodeling complex subunit D1): loss of function, (2% of 95 samples, ICGC_WXS_BRCA_BRCA_UK_2019)
- SPEN (spen family transcriptional repressor): loss of function, (4% of 127 samples, CPTAC_WXS_BRCA_2020); (4% of 45 samples, CBIOP_WXS_BRCA_MBCP_MET_NOTREAT_2020); 3 more
- TBL1XR1 (TBL1X/Y related 1): loss of function, (1% of 1009 samples, TCGA_WXS_BRCA)
- TBX3 (T-box transcription factor 3): activating, (6% of 33 samples, CBIOP_WXS_BRCA_MBCP_MET_TREAT_2020); (7% of 45 samples, CBIOP_WXS_BRCA_MBCP_MET_NOTREAT_2020) | loss of function, (1% of 483 samples, ICGC_WGS_BRCA_BRCA_EU_2019); (4% of 826 samples, HARTWIG_WGS_BRCA_2023); 1 more
- TP53 (tumor protein p53): loss of function, (33% of 6 samples, CBIOP_WXS_BRCA_MBCP_PRY_TREAT_2020); (30% of 37 samples, CBIOP_WXS_BRCA_MBCP_PRY_NOTREAT_2020); 11 more | activating, (24% of 33 samples, CBIOP_WXS_BRCA_MBCP_MET_TREAT_2020)
- TSC1 (TSC complex subunit 1): loss of function, (1% of 826 samples, HARTWIG_WGS_BRCA_2023)
- UBR5 (ubiquitin protein ligase E3 component n-recognin 5): loss of function, (2% of 237 samples, OTHER_WGS_BRCA_SCANB_TNBC_2019)
- USP6 (ubiquitin specific peptidase 6): activating, (8% of 49 samples, ICGC_WXS_BRCA_BRCA_KR_2019)
- ZFHX3 (zinc finger homeobox 3): loss of function, (3% of 127 samples, CPTAC_WXS_BRCA_2020); (1% of 483 samples, ICGC_WGS_BRCA_BRCA_EU_2019)
- ZMYM3 (zinc finger MYM-type containing 3): loss of function, (2% of 826 samples, HARTWIG_WGS_BRCA_2023)
- ZXDB (zinc finger X-linked duplicated B): loss of function, (1% of 1009 samples, TCGA_WXS_BRCA)

Parent terms: is a Cancer driver genes, all tumour types
